# Radial deviation of the hand

Organism: Homo sapiens
Source: Human Phenotype Ontology gene annotations

An abnormal position of the hand in which the wrist is bent toward the radius (i.e., toward the thumb).

Genes with this phenotype in their diseases (7):
- RBM8A (RNA binding motif protein 8A): thrombocytopenia-absent radius syndrome (OMIM:274000, 1/1)
- BGN (biglycan): X-linked spondyloepimetaphyseal dysplasia (OMIM:300106)
- EIF4A3 (eukaryotic translation initiation factor 4A3): Richieri Costa-Pereira syndrome (OMIM:268305)
- RECQL4 (RecQ like helicase 4): Baller-Gerold syndrome (OMIM:218600, 1/6)
- TBX5 (T-box transcription factor 5): Holt-Oram syndrome (OMIM:142900, 1/1)
- ZC4H2 (zinc finger C4H2-type containing): Wieacker-Wolff syndrome, female-restricted (OMIM:301041)
- SALL4 (spalt like transcription factor 4): Duane-radial ray syndrome (OMIM:607323)

Further genes annotated to more specific terms (3):
- COL9A3 (collagen type IX alpha 3 chain)
- COL9A1 (collagen type IX alpha 1 chain)
- COL9A2 (collagen type IX alpha 2 chain)

Identifier: HP:0009486
Synonyms: Radial deviation of hands
Parent terms: is a Radial deviation of the hand or of fingers of the hand
Child terms with annotated genes: Radially deviated wrists (3)
